Organism: Mus musculus
Source: miEAA, miRWalk GO mature

microRNAs (14):
- mmu-mir-10a
- mmu-miR-10a-5p
- mmu-miR-133a-3p
- mmu-miR-140-5p
- mmu-miR-17-5p
- mmu-miR-1a-3p
- mmu-miR-206-3p
- mmu-miR-29b-3p
- mmu-miR-301b-3p
- mmu-miR-324-3p
- mmu-miR-340-5p
- mmu-miR-362-5p
- mmu-miR-758-3p
- mmu-miR-9-5p

microRNA set: GO0031078 histone deacetylase activity h3 k14 specific
